Organism: Homo sapiens
Source: DISEASES (Jensen lab), knowledge channel; confidence from 1 to 5

Genes annotated directly (1):
- CYP11B2 (cytochrome P450 family 11 subfamily B member 2): confidence 5, MedlinePlus

Term: corticosterone methyloxidase deficiency 1
An adrenal gland disease that is characterized by excessive amounts of sodium released in the urine, along with insufficient release of potassium in the urine, usually beginning in the first few weeks of life.
Identifier: DOID:0080626
Synonyms: 18-alpha hydroxylase deficiency; 18-hydroxylase deficiency; 18-oxidase deficiency; Aldosterone deficiency 1; Aldosterone deficiency due to defect in 18-hydroxylase; ALDOSTERONE DEFICIENCY DUE TO DEFECT IN STEROID 18-HYDROXYLASE
Parent terms: is a autosomal recessive disease; is a Hypoaldosteronism
